microRNA set: negative regulation of very-low-density lipoprotein particle clearance (GO:0010916)
Species: Homo sapiens
Database: miEAA, GO Annotations indirect mature

microRNAs (107):
hsa-miR-526b-3p, hsa-miR-4649-5p, hsa-miR-548ah-5p, hsa-miR-4781-3p, hsa-miR-106a-5p, hsa-miR-616-5p, hsa-miR-3659, hsa-miR-383-3p, hsa-miR-4684-5p, hsa-miR-6512-3p, hsa-miR-4421, hsa-miR-5699-3p, hsa-miR-6821-3p, hsa-miR-339-5p, hsa-miR-138-2-3p, hsa-miR-6767-3p, hsa-miR-342-3p, hsa-miR-6501-3p, hsa-miR-20b-5p, hsa-miR-3663-5p, hsa-miR-95-5p, hsa-miR-4658, hsa-miR-519b-3p, hsa-miR-6720-5p, hsa-miR-17-5p,
hsa-miR-3174, hsa-miR-20a-5p, hsa-miR-4796-3p, hsa-miR-34a-3p, hsa-miR-371b-5p, hsa-miR-1228-3p, hsa-miR-1184, hsa-miR-335-5p, hsa-miR-548s, hsa-miR-519a-3p, hsa-miR-509-5p, hsa-miR-519d-3p, hsa-miR-4716-5p, hsa-miR-371a-5p, hsa-miR-767-5p, hsa-miR-6721-5p, hsa-miR-6131, hsa-miR-6729-5p, hsa-miR-3613-3p, hsa-miR-6849-3p, hsa-miR-7156-3p, hsa-miR-766-3p, hsa-miR-5583-3p, hsa-miR-5590-3p, hsa-miR-4755-3p,
hsa-miR-4701-5p, hsa-miR-4293, hsa-miR-4418, hsa-miR-3609, hsa-miR-6864-3p, hsa-miR-106b-5p, hsa-miR-588, hsa-miR-6732-3p, hsa-miR-3926, hsa-miR-140-3p, hsa-miR-142-5p, hsa-miR-509-3-5p, hsa-miR-3190-5p, hsa-miR-7153-3p, hsa-miR-3672, hsa-miR-7977, hsa-miR-593-3p, hsa-miR-4435, hsa-miR-4786-5p, hsa-miR-197-3p, hsa-miR-7703, hsa-miR-3691-3p, hsa-miR-373-5p, hsa-miR-4271, hsa-miR-10b-5p,
hsa-miR-6848-3p, hsa-miR-4454, hsa-miR-378a-5p, hsa-miR-26b-5p, hsa-miR-4325, hsa-miR-4267, hsa-miR-10a-5p, hsa-miR-6895-3p, hsa-miR-3187-3p, hsa-miR-769-5p, hsa-miR-6843-3p, hsa-miR-4668-3p, hsa-miR-4486, hsa-miR-4793-3p, hsa-miR-939-3p, hsa-miR-4252, hsa-miR-451b, hsa-miR-548c-3p, hsa-miR-519c-3p, hsa-miR-508-5p, hsa-miR-372-5p, hsa-miR-93-5p, hsa-miR-6790-3p, hsa-miR-574-5p, hsa-miR-4696,
hsa-miR-649, hsa-miR-5186, hsa-miR-4432, hsa-miR-661, hsa-miR-6790-5p, hsa-miR-6818-3p, hsa-miR-615-3p
